fumarate metabolic process
Saccharomyces cerevisiae S288C, Gene Ontology annotations

The chemical reactions and pathways involving fumarate, the anion of trans-1,2-ethenedicarboxylic acid, the diastereoisomer of maleate. It is a key intermediate in metabolism and is formed in the TCA cycle from succinate and converted into malate.

Identifier: GO:0006106
Synonyms: fumarate metabolism
Parent terms: is a dicarboxylic acid metabolic process
Aspect: biological process
Evidence codes: IBA biological aspect of ancestor; IDA direct assay; IEA electronic annotation; IMP mutant phenotype

Genes annotated directly (1):
- FUM1 (fumarase FUM1): involved in, IMP PMID:1587456; IDA PMID:20231875; IEA; IBA
